Organism: Mus musculus
Source: miEAA, miRWalk GO mature

microRNAs (6):
- mmu-miR-34b-5p
- mmu-miR-30e-5p
- mmu-miR-124-3p
- mmu-miR-362-5p
- mmu-miR-122-5p
- mmu-miR-340-5p

microRNA set: GO0003357 noradrenergic neuron differentiation
